Organism: Homo sapiens
Source: Enrichr library Rummagene signatures
Set type: gene sets mined from supplementary tables of open-access papers
Resource: https://rummagene.com/

Labelled down (21):
- BMPR2 (bone morphogenetic protein receptor type 2)
- SMAD6 (SMAD family member 6)
- CDH1 (cadherin 1)
- HIPK2 (homeodomain interacting protein kinase 2)
- SMAD1 (SMAD family member 1)
- FNTA (farnesyltransferase, CAAX box, subunit alpha)
- TJP1 (tight junction protein 1)
- ID1 (inhibitor of DNA binding 1)
- PPP1CA (protein phosphatase 1 catalytic subunit alpha)
- TRIM33 (tripartite motif containing 33)
- ACVR1 (activin A receptor type 1)
- ID3 (inhibitor of DNA binding 3)
- HDAC1 (histone deacetylase 1)
- UBE2D3 (ubiquitin conjugating enzyme E2 D3)
- CTNNB1 (catenin beta 1)
- PPM1A (protein phosphatase, Mg2+/Mn2+ dependent 1A)
- BCAR3 (BCAR3 adaptor protein, NSP family member)
- SKI (SKI proto-oncogene)
- SMURF2 (SMAD specific E3 ubiquitin protein ligase 2)
- MAP3K7 (mitogen-activated protein kinase kinase kinase 7)
- WWTR1 (WW domain containing transcription regulator 1)

Set: PMC5364060-NIHMS808256-supplement-supp table1.xlsx-ST1a-LS Pathways Down - Genes-TGF Beta Signaling
Study: PMC5364060
